gastrulation (GO:0007369)
Caenorhabditis elegans, WormEnrichr library GO Biological Process 2018

Set type: genes annotated to a Gene Ontology biological process

Genes (28):
apy-1, glo-3, hmp-1, ptp-3, ugt-23, efn-4, sdz-27, ced-5, kin-33, par-3, gpc-1, gad-2, end-3, hmp-2, ced-10, let-858, sdz-28, mom-5, arx-2, gad-1, vet-6, sdz-31, sax-7, arx-1, par-6,
ama-1, hmr-1, sdz-6
